Disease: psychotic disorder
Species: Rattus norvegicus
Database: Alliance of Genome Resources disease annotations
Description: A cognitive disorder that involves abnormal thinking and perceptions resulting in a disconnection with reality.
Identifier: DOID:2468
Synonyms: brief reactive psychoses; brief reactive psychosis; psychoses; psychosis; psychotic disorders
Parent terms: is a cognitive disorder; is a Schizophrenia Spectrum and Other Psychotic Disorders
Child terms with annotated genes: X-linked intellectual disability-psychosis-macroorchidism syndrome (1); schizoaffective disorder (1); schizophrenia (208); substance-induced psychosis (86)
Evidence codes: IEA electronic annotation

Associated genes (6):
- Disc1 (DISC1 scaffold protein): implicated via orthology, IEA based on DISC1 (Hsa)
- Gdi1 (GDP dissociation inhibitor 1): implicated via orthology, IEA based on GDI1 (Hsa)
- Mt2 (metallothionein 2): marker via orthology, IEA based on MT2A (Hsa)
- Mt3 (metallothionein 3): marker via orthology, IEA based on MT3 (Hsa)
- Nrg1 (neuregulin 1): implicated via orthology, IEA based on NRG1 (Hsa)
- Tph2 (tryptophan hydroxylase 2): implicated via orthology, IEA based on TPH2 (Hsa)

Further genes annotated to more specific terms (274):
Shank3, Mecp2, Ptgs2, Tamalin, Pde4a, Il1b, Apol2, Srr, Tmcc2, Sbno1, Dio3, Actr3, Cntnap2, Mbp, Gsk3b, Avp, Tmcc3, Cacna1i, Slc13a2, Ppara, Arpc1b, Mir320a, Ace, Ntrk2, Gnas,
Il10, Mir30e, Pak1, Grin2a, Kif3b, Pomc, Gria4, Kdm1a, Gabrb3, Mtr, Trpv3, Grin2d, Nr3c1, Map2, Apoa4, Tcf4, Csnk2a1, Pnoc, Zfp521, Itga8, Glul, Bax, Elk1, Kif5c, Csmd1,
Ppp3r1, Casp3, Mbnl1, Ppp3cb, Map6, Kmo, Dtnbp1, Foxp2, Rasgrf1, Ankk1, Impa2, LOC100359876, Creb1, Oprm1, Gad2, mt-Atp6, Htr2a, Akt1, Arpc1a, Nr3c2, Gstm1, Setd7, Fez1, Tnf, Mir7b,
Map2k7, Mbd2, Grm8, Gria1, Astn1, Mir326, Ntrk1, Rtn4r, Nrxn1, Slc6a4, Akt3, Prodh1, Comt, Cabp1, Chrm2, Pde4d, Ache, Slc1a1, Igf1r, Drd2, Ywhaz, Rhoa, Psmb1, Kdm5c, Gigyf2,
Pax6, Hdac2, Syn2, Setdb1, Prl, Ager, Zic2, Becn1, Grin1, Cnnm2, Brd1, Atn1, Arhgap18, Ehmt2, Ppp3cc, Ireb2, Ngf, Foxp1, Ank3, Nr4a2, Hps4, Dnmt1, Plcb1, Rims1, Shmt2,
Nlgn2, Ncstn, Ufd1, Srgap3, Hspa1l, Gdnf, Htr2c, Atf2, Psmc6, Per2, Egf, Opa1, Chst3, Tlr4, Igf1, Haao, Tap1, Pik3cb, Grik1, Oprl1, Chi3l1, Egfr, Kcnn3, C3, Tbp,
Furin, Fgf1, Bloc1s1, Ctsc, Slc1a2, Ctnnd2, Fzd3, Il1rn, Vwf, Ppp1r1b, Tmcc1, Nos1, Lrrtm1, Paics, Taar1, Oprk1, Avpr1a, Pdgfrb, Bcl11a, Ntsr1, Slc6a3, Hmgb1, Csmd3, Ash2l, Tnfrsf11b,
Erbb4, Apol9a, Tlr2, Pten, mt-Nd4, Elfn1, Reln, Magi2, L1cam, Zfp804a, Lrp8, C5, Agtr1a, Gstm2, Caly, Cacna1d, Agtr1b, Rbm12, Cnp, Frmpd4, Ncam1, Setd1a, Drd4, Mtor, Arrb2,
Snap25, Apol7bl1, App, Igfbp7, Man2a2, Grm2, Ppp3ca, Hmox1, Cnr1, Il6, Mapk1, Nrg3, B3gat2, Bche, Notch4, Hnmt, Pllp, Hspa1b, Gad1, Gabrg2, Med15, Pcsk4, Hsd11b2, Mapk3, Crhr1,
Rps6ka1, Slc18a1, Hspa1a, Tph1, Rims2, Cyfip1, Cldn5, Apol7al1, Hdac4, Grin2b, Cplx2, Mdk, Got2, Htr1a, Rims4, Dnmt3b, Slc6a1, Ndel1, Ppm1g, Pdyn, Pik3cd, Atp5f1c, Hivep2, Mat2a, Slc25a27,
Pafah1b1, Grm5, Drd3, Chl1, Bace1, Ppp1r9b, Rims3, Slc13a5, Slc25a12, Sp4, Chrna7, Syngap1, Bcl2, Ube3a, Dao, Bdnf, Fyn, S100b, Snca, Foxo4, Arhgef10, Ncdn, Mthfr, Csnk2a2
